# tRNA (cytidine(34)-2'-O-ribose)-methyltransferase activity

Organism: Schizosaccharomyces pombe
Source: Gene Ontology annotations
Aspect: molecular function
Evidence codes: IBA biological aspect of ancestor

Catalysis of the reaction: cytidine(34) in tRNA + S-adenosyl-L-methionine = 2'-O-methylcytidine(34) in tRNA + H+ + S-adenosyl-L-homocysteine.

Genes annotated directly (1):
- trm7 (tRNA 2'-O-ribose methyltransferase): enables, IBA

Identifier: GO:0141098
Synonyms: tRNA (cytidine 34-2'-O)-methyltransferase activity; tRNA (cytidine(34)-2'-O)-methyltransferase activity
Parent terms: is a tRNA (cytidine) methyltransferase activity
